Organism: Mus musculus
Source: Alliance of Genome Resources disease annotations
Evidence codes: IEA electronic annotation

Associated genes (1):
- Slc35b2 (solute carrier family 35, member B2): implicated via orthology, IEA based on SLC35B2 (Hsa)

Disease: hypomyelinating leukodystrophy 26
A hypomyelinating leukodystrophy characterized by severe psychomotor delay, predominantly involving motor and expressive language development, cerebral and cerebellar atrophy, and corpus callosum hypoplasia that has material basis in homozygous mutation in the SLC35B2 gene on chromosome 6p21.
Identifier: DOID:0070403
Synonyms: Chondrodysplasia with hypomyelinating leukodystrophy; HLD26; Hypomyelinating leukodystrophy 26 with chondrodysplasia
Parent terms: is a autosomal recessive disease; is a hypomyelinating leukodystrophy; is a osteochondrodysplasia
